Motor Cortex-cross-species cluster-Layer 5 Glutamatergic Neuron, Extratelencephalon-Projecting 1
Homo sapiens, Enrichr library Azimuth 2023

Set type: marker genes of a cell type
Resource: https://azimuth.hubmapconsortium.org/

Genes (9):
CEMIP2, LINC00922, LINC01036, LRATD2, SEMA6D, SLC66A1LP, SORCS1, ST6GALNAC3, VIM-AS1
